Organism: Homo sapiens
Source: Enrichr library Orphanet Augmented 2021
Set type: genes associated with a disease
Resource: http://www.orphadata.org/

Genes (101):
- ERRFI1 (ERBB receptor feedback inhibitor 1)
- PACSIN3 (protein kinase C and casein kinase substrate in neurons 3)
- CAP2 (cyclase associated actin cytoskeleton regulatory protein 2)
- CALD1 (caldesmon 1)
- ADCY6 (adenylate cyclase 6)
- SH3BP4 (SH3 domain binding protein 4)
- TANC1 (tetratricopeptide repeat, ankyrin repeat and coiled-coil containing 1)
- STARD13 (StAR related lipid transfer domain containing 13)
- TBX3 (T-box transcription factor 3)
- DOCK1 (dedicator of cytokinesis 1)
- AADAT (aminoadipate aminotransferase)
- COL16A1 (collagen type XVI alpha 1 chain)
- RBFOX2 (RNA binding fox-1 homolog 2)
- COL1A1 (collagen type I alpha 1 chain)
- STC2 (stanniocalcin 2)
- KANK2 (KN motif and ankyrin repeat domains 2)
- EGFR (epidermal growth factor receptor)
- P4HA2 (prolyl 4-hydroxylase subunit alpha 2)
- TEAD3 (TEA domain transcription factor 3)
- FAT1 (FAT atypical cadherin 1)
- TJP1 (tight junction protein 1)
- LURAP1L (leucine rich adaptor protein 1 like)
- TNS2 (tensin 2)
- KIAA1217 (KIAA1217)
- MAGI1 (membrane associated guanylate kinase, WW and PDZ domain containing 1)
- ENAH (ENAH actin regulator)
- KITLG (KIT ligand)
- MYO1C (myosin IC)
- HSPA12A (heat shock protein family A (Hsp70) member 12A)
- ASS1 (argininosuccinate synthase 1)
- ANTXR1 (ANTXR cell adhesion molecule 1)
- DAB2IP (DAB2 interacting protein)
- PLS3 (plastin 3)
- NR2F2 (nuclear receptor subfamily 2 group F member 2)
- SCARA3 (scavenger receptor class A member 3)
- KIRREL1 (kirre like nephrin family adhesion molecule 1)
- GNA11 (G protein subunit alpha 11)
- CCND1 (cyclin D1)
- LAMB2 (laminin subunit beta 2)
- CHST3 (carbohydrate sulfotransferase 3)
- PTPRF (protein tyrosine phosphatase receptor type F)
- SEMA3F (semaphorin 3F)
- GNG12 (G protein subunit gamma 12)
- FKBP10 (FKBP prolyl isomerase 10)
- SYDE1 (synapse defective Rho GTPase activating protein 1)
- FERMT2 (FERM domain containing kindlin 2)
- PRRG1 (proline rich and Gla domain 1)
- MYO1B (myosin IB)
- COL3A1 (collagen type III alpha 1 chain)
- LAMB1 (laminin subunit beta 1)
- PARVA (parvin alpha)
- SH3D19 (SH3 domain containing 19)
- S100A16 (S100 calcium binding protein A16)
- COL12A1 (collagen type XII alpha 1 chain)
- GPX8 (glutathione peroxidase 8 (putative))
- RAI14 (retinoic acid induced 14)
- TEAD4 (TEA domain transcription factor 4)
- YAP1 (Yes1 associated transcriptional regulator)
- LIFR (LIF receptor subunit alpha)
- LRIG3 (leucine rich repeats and immunoglobulin like domains 3)
- CD276 (CD276 molecule)
- TEAD1 (TEA domain transcription factor 1)
- FKBP9 (FKBP prolyl isomerase 9)
- RND3 (Rho family GTPase 3)
- FN1 (fibronectin 1)
- AMOTL2 (angiomotin like 2)
- SNX7 (sorting nexin 7)
- HOXC6 (homeobox C6)
- BDKRB2 (bradykinin receptor B2)
- PCGF2 (polycomb group ring finger 2)
- PTPRU (protein tyrosine phosphatase receptor type U)
- BCAR1 (BCAR1 scaffold protein, Cas family member)
- TMEM54 (transmembrane protein 54)
- FZD4 (frizzled class receptor 4)
- CCN1 (cellular communication network factor 1)
- HSPB8 (heat shock protein family B (small) member 8)
- DDAH1 (dimethylarginine dimethylaminohydrolase 1)
- GATA6 (GATA binding protein 6)
- UACA (uveal autoantigen with coiled-coil domains and ankyrin repeats)
- SNAI2 (snail family transcriptional repressor 2)
- FAM114A1 (family with sequence similarity 114 member A1)
- PTPN21 (protein tyrosine phosphatase non-receptor type 21)
- RHBDF1 (rhomboid 5 homolog 1)
- ID1 (inhibitor of DNA binding 1)
- MPDZ (multiple PDZ domain crumbs cell polarity complex component)
- PPIC (peptidylprolyl isomerase C)
- EPHA2 (EPH receptor A2)
- CASKIN2 (CASK interacting protein 2)
- LAMC1 (laminin subunit gamma 1)
- CARD10 (caspase recruitment domain family member 10)
- CTTN (cortactin)
- ADGRG6 (adhesion G protein-coupled receptor G6)
- COL4A2 (collagen type IV alpha 2 chain)
- TOM1L1 (target of myb1 like 1 membrane trafficking protein)
- SMAD6 (SMAD family member 6)
- CDR2L (cerebellar degeneration related protein 2 like)
- SLC7A2 (solute carrier family 7 member 2)
- NCKAP1 (NCK associated protein 1)
- TBX2 (T-box transcription factor 2)
- DSP (desmoplakin)
- SMTN (smoothelin)

Gene set: Ulnar-mammary syndrome ORPHA:3138
